MITF (melanocyte inducing transcription factor) (part 3 of 5)
Homo sapiens, TFLink, small- and large-scale evidence

Targets, continued:
TIMP1, CERS5, TCEAL3, YAE1, DAPK1, QRFP, PIP4K2B, ADGRL2, HSF1, MARCHF1, CSNK1D, DCAF6, OSGIN1, MCMDC2, MARK3, NDUFAF4, ICE2, METTL18, IFIT2, PAIP2B, FHL1, GCH1, CC2D2A, KCTD11, C1orf198,
TMEM123, HRC, PECR, C5orf22, ANOS1, SOX12, AIP, CASTOR3P, TRAF3, ZUP1, KIRREL2, CPSF3, SCARB2, COXFA4, WDR18, PTPRS, UBE2D3, OR51B2, SPARCL1, HPCAL4, TNFRSF8, EFCAB8, DBR1, CORO7-PAM16, NSFL1C,
SLC6A20, DOK5, MCM3, SNPH, ZNF189, ENOPH1, DNAJB1, ZFP36, PTPN9, WFDC10A, GRN, GNA14, ENDOV, SHC2, NUBPL, ZZZ3, EZH2, SH3BGRL3, ABTB1, FMN1, F12, TREM1, WBP11, CEACAM3, MME,
MAP1LC3B, LRFN2, NFE2L3, MSL2, CZIB, METTL1, PRC1, B3GAT1, ASB11, SEC23A, SLIRP, THAP6, BLZF1, NLRC3, IGSF8, ENTREP2, ETFA, BYSL, JAM2, TCAF2C, CA9, SAMD8, ZNF618, MRPL41, CHKA,
SLC25A13, OST4, CRYAA, TEKT1, DPY30, CCDC142, CARF, RSAD1, MT2A, CCR2, TYK2, DLX2, PTER, H2BC21, CEP76, PC, TM9SF3, FLNB, ABHD15, CDC42BPB, CYP19A1, CCDC190, CNDP2, OSBPL7, EPHB4,
SPRTN, ONECUT1, CORO2A, NDEL1, KPTN, ICAM1, ARIH1, CASK, CDC73, SLC25A5, ZNF839, SEC63, TBL3, MED17, MBD6, CNOT7, PHIP, KRCC1, ECI2, PUS7, AP4S1, FOSB, RBM25, IMMT, LYPD4,
CUL4B, TBC1D32, SRD5A3, OTUD1, RPF1, MCM6, PATE2, EME2, PGBD5, TMUB2, FMO5, CDH2, SMYD5, CCDC57, TRMT1L, CAPN5, YBX2, MAP3K3, TRAJ30, RAPGEF5, ZNF207, ACSS3, PWWP2A, MYO1E, MOGS,
SUFU, PMFBP1, LRRC75B, TAB3, WDR93, CCDC121, ZNF384, TBL2, PARP10, ANKRD36C, SFT2D1, CD40, PDZRN4, RRAS, CCDC66, CFAP263, TMEM17, KTN1, QTRT1, DNM2, KIF6, BMP2, TRIM15, RBBP9, KCNJ13,
SHOX2, CEP85L, RNF32, INMT-MINDY4, TRPV4, TRIM67, UCP3, FBF1, RPL26L1, SHPRH, SLC17A5, NHSL3, PABIR1, IGLV1-36, DLL4, MGAT2, SHISA4, ZDHHC16, SENP3, CD55, SRSF3, NMUR1, MANSC1, DPCD, AGFG1,
INS-IGF2, DIP2A, MIOS, MRTO4, USP29, CDK9, FAM120B, PSMG3, CATSPER1, CPT1C, PYCR3, GAPVD1, TTC39B, ARID5B, PGAP6, EGFR, OR10H3, RPS21, TRDJ4, PGM3, FBXL16, CCDC91, YPEL3, LOC441493, ZNF182,
DUSP7, MRPL18, AOAH, ACOT1, EYA4, KLHL26, PEX11A, PRDX4, IL1R1, JMJD4, DTYMK, ALMS1, CD99L2, EXOSC1, PDCD5, MYBPC2, GRWD1, ZNHIT2, ROCK1, WNT3, HM13, FNIP1, KPNA4, TYR, PDZD8,
MEIOB, MAD1L1, EEIG2, H2BC5, METAP1, MASTL, ADGRE5, AQP12A, KIAA0232, NCALD, TRIB2, DNASE2, SSPN, RAB21, OSBPL1A, NOS1, NFIB, FCHO2, RFNG, MOXD1, COPZ1, OR10A4, BBOX1, HECTD1, TAFAZZIN,
FEN1, TMEM185A, RAN, SLC60A2, UST, PTPRG, ALDOC, PHC3, TOGARAM2, PSMD6, LRRC4B, PSMD9, TNRC6C, THOC5, ANKRD18B, ORAI2, BCAR3, NFXL1, FANCE, TTLL5, SLC27A2, NTMT1, ARX, SARS2, PDE4C,
UFL1, ZNF829, AKR1A1, DEDD2, ALDH3A2, DNAJA2, MYH7B, PGAP1, DIPK1C, PROB1, CDC50B, EEA1, PLEKHD1, SEMA3B, THSD4, MPZ, ZNF646, CTF1, RBP2, ISG20L2, CMTM3, MC3R, KTI12, SPART, GPX6,
FBRS, ERLIN2, GALNT2, CYREN, USF3, KCNB1, GARIN1B, KDM4C, GPHN, YEATS4, MTX3, NUDT7, RAB35, REEP4, MBD2, NR1H2, WASHC4, SCARB1, LRP4, SRMS, FOXP1, FAM221A, TOE1, STOML1, DNAJB9,
NOTCH2NLA, MAML1, IFI35, CNFN, HNRNPUL2, ZNF714, USP22, DRAP1, ZNF773, NUP93, STX7, DYNLT4, AGPS, E2F8, SLC24A3, CTTN, DOCK8, ANKRD39, RAD51AP1, HAUS2, ZNF77, PHETA1, FBXL20, GNAI2, GAREM1,
RAB22A, KCTD7, SHROOM2, CDK2AP1, GPR42, NOP56, IRAK1, GPA33, WFDC5, PYCARD, ZNF560, SVOP, VRK2, KRT10-AS1, HAUS1, NAXD, MINDY1, ZNF24, GMPPB, NAT10, GEMIN8, ACTL6A, VPS72, VCP, KLF6,
TERF2, RACK1, H1-4, TANGO6, OBP2A, NPY2R, UNC5D, PAFAH1B1, ACO2, RTP3, SRA1, NAA40, YIPF6, PLEKHB1, MOCS3, ZDHHC7, MPHOSPH8, VPS51, FGFBP2, CDK11B, FAM89B, KIF19, INF2, TELO2, NFATC4,
CCDC110, IQANK1, IZUMO1R, PROCA1, CHORDC1, PAICS, TMEM217, FAM221B, DCAF13, RPS6KA3, YTHDF2, CYRIB, APH1A, ELOVL4, ZSCAN22, ARHGAP20, MICOS13, CRB2, BASP1, MOSPD3, JAGN1, DGKB, NACAD, NDUFA13, STK11IP,
DSTYK, NDUFAF5, CEP162, SLC41A2, SEC24A, PRNP, BBS9, BEX3, NDUFAF7, TLX3, CIMIP5, FARP2, CCDC83, TLL2, AMN, TMUB1, BRD1, TMED4, IL17RA, ZBTB2, PGM2L1, GEMIN6, SNX19, MTARC1, STON2,
KIF5C, POM121C, PAK3, PSTPIP2, COPB1, ACTB, BZW1, SOX7, ZNF608, CLDN20, ALG9, CENPI, STIL, OTULIN, ZNF81, OXSM, ZNF362, CCL18, LEMD2, CYTH4, ERICH1, RPE, ISCA1, SLC29A2, ITGA7,
C1GALT1, CCAR1, HEXIM1, SYT3, PTBP1, ABCC4, TENT4A, ZFAND3, ADPRM, CFAP69, TYRP1, MEPCE, PLXNB2, CTNNA2, GAA, C9orf57, MEF2A, AP2A2, ZNF586, LCE2A, POLD3, KIRREL1, ERC2, BLOC1S2, RAB14,
KATNA1, LCP1, GALNT7, DNMT3A, CRKL, MANBA, COL11A1, ABCA8, TAFA3, LAGE3, HOMEZ, DNASE1L1, UNC119B, RRP1B, COQ5, ASL, SNX8, ZNF329, FKBP15, PSMB9, YY1AP1, TESK1, DTX4, PSMA3, GAREM2,
CALHM6, TRIM28, ATP6V1B2, THOP1, SGK1, TSR2, DYRK2, MEIS2, ABHD16A, FBXW4, TMEM223, EFNA4, NOD1, GCNT4, NTSR1, DEPDC1, SCML2, DOK3, RAPGEF6, SETMAR, RNF141, RPS6KA1, UGCG, HBZ, NEXN,
KICS2, PPP1R21, ZNF480, SERPINB1, MUL1, NAPRT, CALCB, SNX27, AVL9, KIF16B, AOX1, CSE1L, HNRNPH1, PSEN2, EIF3D, MOB3B, THAP8, LYSMD2, DNPH1, TFR2, NUP210, ZNF174, GLYATL2, ZNF143, AKT1,
MIX23, SLC15A3, FCER2, ZNF491, DNAJA3, DEAF1, DHX15, CT45A1, EFNA1, SSBP4, DNAJB14, MLXIP, FNDC11, SLCO3A1, BRI3, CLXN, RRAGD, MRPL21, KNOP1, BAHD1, USP33, MYH9, DPH7, PMM2, HARBI1,
REXO5, HCFC1R1, SLC5A9, KIAA0513, STK39, PANK3, DDX11, NDST1, PPP2R3B, FGFRL1, ZNF468, ITGB1BP1, SF3B5, ZNF544, CRADD, ZSCAN2, OR6V1, CIAO1, ZNF772, TMEM266, SRRM2, RAVER1, ZAN, TSACC, RBM26,
PIGA, TIGAR, GRIN2C, YIF1A, FARSB, KMT2B, MRPL33, GSTA3, PLEKHB2, CRBN, UBR3, DCP2, TAF12, SLC36A4, WEE1, TUBG1, USH1G, AGTRAP, ARHGEF38, ATOH1, TMEM41B, CDH7, KAT6A, LRFN5, TBC1D22A,
TRAPPC5, NCOR2, PPEF1, EEF1D, FITM2, HMGB1, EIF2AK2, TSSK3, REEP3, LCE6A, NR2C1, BOD1, PNMT, REPIN1, STAG3, SLC7A10, ZNF425, CCDC25, FHIP1A, KCNH8, GMPR2, DDX50, NFYA, POC1B-GALNT4, ACYP2,
MRPS18C, ELMOD3, ARPP21, SLC23A2, BRMS1L, MRM2, CALM3, MAPK9, CHEK2, MRO, TMEM214, FAM227B, FAM161B, TBX2, FER1L5, ERCC1, BAK1, NUDT1, NT5DC1, MRPS17, MET, SSUH2, ME3, CLCN4, ATG7,
C3orf62, SRP54, GGT1, ZNF678, RPL31, SELENOO, PREB, SLC7A9, SLC29A3, CPO, KCNE2, VRK3, HYKK, SOCS6, POLR1D, GEMIN5, CCDC85A, GARS1, ICMT, PFKP, API5, PHAX, BLTP1, TEAD1, IGLV2-11,
PRR23A, LRRC56, RBBP4, KLHDC2, CA4, ATXN7L3B, KIAA1191, NDUFS8, DHX40, TCF25, PROS1, RAD51D, SCAMP5, DHRSX, SDHD, MOG, ENPP1, PIGY, CYLD, ACACB, CUTC, CCM2, TAF5, YLPM1, DDX59,
RBAK, WDR11, CCDC12, RSPO3, CCNK, RARRES2, USP15, TMEM11, SMTNL2, MFSD12, GLT8D1, ATG4D, SEM1, SLC25A44, CDK16, MGAT4B, TMEM191C, DYNLRB1, TMTC2, NDST2, GATA5, MRPS25, SUGCT, CEACAM21, NCK2,
TTLL6, WWC3, MED13L, VPS9D1, PRSS12, SPPL2B, DIXDC1, MAST1, NSG1, TIAM1, GALM, TSGA10, ERGIC2, KRT13, CTRC, LOC440313, CNOT11, EDN1, CFAP97D2, ZBTB22, FEM1C, LRRIQ4, SRP72, DLX1, PRKACB,
PRDM16, FBXW5, LYPD5, ZNF430, CPQ, SOD2, CDK18, RPP14, ARL4D, AKAP7, HSD17B12, FXN, HOXB5, HAUS7, PITRM1, APH1B, APOC2, SIM1, NRG4, C12orf76, METTL8, WDR72, PARVB, RASGRP1, OXSR1,
NOX3, MBOAT1, DLX5, CDH5, BID, MIGA1, S100A7, TUBGCP2, ANKRD11, RDX, SEMA3D, RAB5C, PER1, ARF4, CNOT6, N4BP1, ZCCHC17, TMEM242, IDI2, APTX, CNPY2, ID1, SSX2IP, LTBP4, KRTAP5-11,
GCC1, HIP1R, PTGS2, CDK4, NRN1, PRKCB, CHST11, DYNC2LI1, SMIM19, PMP2, NRL, ATP6V1G2-DDX39B, IL12RB1, CAMKK1, ZBTB16, RASL11B, MANEAL, FNTA, SLC25A32, MTX2, KLHDC8A, GAPDHS, PFDN5, CDH9, OSM,
CEMP1, CLEC4M, F2RL3, ZNF441, TATDN3, SCARA5, RDH13, VWA8, TGIF2-RAB5IF, TMCO5A, SHTN1, GSTO2, TMEM109, SIRAL2, CSTB, CIAO3, NSD3, TSC1, ADGRL1, DAB2, RER1, EPS15L1, HP1BP3, CIPC, LPAR1,
ACLY, DCSTAMP, VKORC1L1, HES1, SEMA6D, LYRM9, FCGRT, SCAPER, PLEKHJ1, CCN1, ASIC1, CCDC59, LYPLA2, TYMS, EIF3B, BCL6, FMNL1, DBNDD2, TRAF6, TAF4, ZNF674, ZNF396, THRAP3, MAP1S, MINAR1,
SYCN, FZD2, C1RL, GLUD2, HLA-DMA, ERI3, BRAP, WDR31, CUTA, ZNF84, C1QBP, METRN, DCT, GNG2, HTR5A, ZNF417, DEFB132, CDK5RAP2, MAEL, ZBTB7B, HELQ, GSTM4, OGFR, TMED1, NOL3,
ZSCAN23, NUDCD1, ST13, UHMK1, ATG3, RPL35A, KLHDC3, AEN, RPP40, ABTB2, ZNF616, MAP1LC3A, ZNF721, C20orf96, DUSP2, RPF2, PPP1R1B, MOGAT1, MYLK, CENPO, GNG8, RAD54B, WFDC3, LANCL1, LIMK1,
FOXO3, SLC25A37, CBLIF, HDAC2, ENTR1, CPNE2, FRYL, TRAPPC9, NXPH1, RELA, AMBRA1, ACOT2, NECTIN2, ZNF470, ADAMTS20, C11orf68, PTCHD1, RELCH, SNX2, SERPINA5, CCDC140, EXOSC3, CHODL, TMEM87B, PUM3,
CD58, LRRC63, FTH1, RASA1, DDB1, ACVR1B, ZNF554, TCTA, BCAS1, LYPD6B, TMEM160, TRAV25, SIPA1L1, NDUFS1, AZGP1, PLAU, UTRN, TTC7B, RTKN, ATF6B, DUSP1, RPL7A, UPK2, TMEM204, POLR1G,
TGFBRAP1, XCL1, CAPN1, ADAM8, MYOM1, TTYH2, RHOA, NRM, DDI2, TOP2A, OAS3, SLC43A2, PCED1A, SLC35B1, NFATC2IP, RUMY1, PFKL, TTPA, TLE3, RARB, ZFP64, LIN52, CDH12, TMEM184B, FKBP3,
DDX3Y, HSD11B1L, RASL12, PIKFYVE, SLAMF9, PDP2, GID8, NUP88, ARHGEF18, DEFB116, PDSS1, VSIG8, PGLS, ZNF566, UFC1, FRS3, SOBP, CFAP20, BLOC1S5, ATRN, GPR137, TAF1D, SNX5, CLASP1, MMAA,
MRPL16, IZUMO1, BEX4, TCEAL9, DDX28, CD8A, AZIN2, KAT8, AKIP1, TRAJ50, ZDHHC24, ZNF205, NDUFA10, PCGF5, ZBTB1, DSCC1, SNAI1, CDK12, SETD4, CCDC183, ASB3, MARCHF2, TBX6, DNAJC19, PTAFR,
ZFP41, WASHC2A, ZNF100, COX5B, RPUSD4, GPSM1, CPB1, GDF1, TCOF1, NRF1, IDS, TAF8, SELENOS, IGLV1-47, STK32C, NAV1, SCG2, SLC38A10, APLN, ARHGDIA, GPR150, CCDC178, TTC38, MRPL10, TNKS2,
LRRCC1, GALNT16, ETS1, GADL1, OR2C3, NADK, SCPEP1, TMEM200B, ADCYAP1R1, ATP8A1, BICRA, MKKS, ADAT3, HMCN1, SH3RF1, TCF24, FLT4, QRICH2, INPP4B, PUS3, SEC14L5, NMNAT3, CCNT2, SLC25A11, TCERG1,
CD80, WDR62, MT-ATP6, ELOF1, FAM135B, IQGAP3, ZMAT2, ZC3H13, MMGT1, HMGN1, LUC7L3, MRPL14, FUT1, POMT2, RAD51, CHRNA6, NT5C1A, DCAF12, ZCCHC4, CTNNBIP1, NUB1, KANSL1, CCT8, DPY19L1, C21orf58,
PIP5K1B, CDC42, CPNE9, PPP1R12B, FGD4, RNF122, TRPS1, PIWIL1, CFAP410, SGSM3, SMG8, CHIC1, SLC5A4, TSPAN6, MCPH1, EFCAB7, NDUFS5, TMEM167B, PBX3, TBC1D12, CDC42EP4, CCP110, PBX1, NTRK2, ZKSCAN5,
CUEDC2, IFRD1, UNC5C, DYNLT1, SKAP1, LILRA5, MANF, TM9SF4, GRK2, ZKSCAN4, ACTN1, CTBP1, DDX4, RTN2, HOOK3, SRCAP, SLC5A8, NOL10, LCOR, AP3D1, DHX37, LRRC47, TGM2, RASSF7, FRMD4B,
NFATC1, PAX6, DDX10, KIF18B, LNX2, RCOR3, NPFFR2, PON2, MED15, MRPL34, BPHL, LAPTM5, CYP1A1, SLC41A3, SFSWAP, TBC1D25, DIDO1, OPA3, ADAMTS19, ZNF75A, TCEA3, SLC6A16, ZSCAN9, RCC2, ANTXR1,
GOSR2, MATN2, GTF3C5, FAM32A, PIH1D1, SFN, GGA2, GPBP1L1, FBXO25, LMNTD1, EML4, C20orf204, CR2, RIPOR2, CD40LG, MEGF9, BCORL1, GET1, ZNF83, ADRA2C, GNAI3, RPS7, PRR11, MDK, ZNF214,
SLC25A34, GUCD1, MED14, NAA15, RNF215, SUN5, PLEKHN1, PARP11, ALCAM, CDC37, RSPH1, PEX13, PLPP6, NGEF, PACRG, TMBIM6, RASD1, PKHD1, ZNF732, RASSF2, SLC35F2, PLK2, C12orf60, RPRD2, RNASEK-C17orf49,
GOLIM4, MOSPD2, CCNP, MLIP, SOAT1, TRAJ7, CHST14, DUSP6, SNX1, BARX2, CAGE1, DECR2, ZNF771, BOLA1, ITGB3BP, ERV3-1, PPM1A, ST7, RCOR1, FBXL5, TNS1, CD44, STX10, CRTAP, KANSL3,
RASGRF2, PACS2, PRPS2, MAP3K9, XPOT, BUB1, SPAG7, LCMT2, ADAM32, ARRB2, HOXD1, LRP1B, MRE11, IGLV6-57, GPR19, NAA30, CADM2, CCDC69, RASL10B, HDGFL3, CPA6, ZNF831, ZNF497, ZNF282, SET,
LRRC45, NRG3, LMBR1L, UMPS, PKD1L1, TNIP2, THYN1, CDK17, WNT7B, E2F5, TPD52L1, RAPGEF4, SCOC, POLE2, CAB39L, STIM2, TBCCD1, RBP1, CCN5, PRKAA1, PICK1, AK9, GGH, SEC14L6, ETV3L,
HOXA11, AP4B1, ZNF155, TXLNG, CTTNBP2NL, SLC3A2, CORO7, FAM20C, KIFC1, IGFBP6, LRRC34, LRBA, JMJD6, LIN7A, CASKIN1, KLHL40, FASTKD2, MRPL52, HMGCR, PDF, ARHGAP29, IL10RB, KYAT1, ANK3, LOXHD1,
DCAF10, EMC1, RRAGA, MBIP, BACE1, LRRN3, HOXC4, FAM53B, NACC1, PHF3, EEF2KMT, TRNAU1AP, LAMA2, RS1, RRS1, TMEM87A, PPP3CC, MROH6, EHHADH, MSH6, EIF2AK4, ZNF280D, LIAT1, FBLN1, HNRNPUL2-BSCL2,
RNF145, SLC25A45, PHEX, YWHAG, FHIT, EEF1G, RNASEH2A, TMEM26, GOLPH3L, ECE2, HABP4, SLC66A1, ARIH2OS, NOX1, KREMEN1, DISC1, RTL8C, MALL, QPCT, FIMP1, BUB3, ALG12, MIER2, KRTAP9-2, RIPPLY2,
TRIM6, TMEM120B, ZNF672, ELMO1, UAP1, BRDT, IGLL1, TAS1R1, RLIM, ALDH3B2, MERTK, DDHD2, SACK1G, ADCY3, LRRC38, PPP1R3C, CCR4, GBX2, LAMTOR1, IRAG1, CDH15, PEX12, ETV1, ZNF284, CIMIP6,
TRAF1, CHSY1, RBM15, CASZ1, MRM1, WSCD1, SLC7A5, KPNA6, TMEM79, ATRNL1, STARD3, MIPEP, GSPT1, CNTN5, LORICRIN, LSM3, ABHD13, ADAMTS15, SEMA4B, CNGA1, TRAPPC14, STEAP2, OR51B5, C2orf78, GNPTG,
MAPK8IP2, CLP1, ZNF385C, CHD1, GPR12, ALG13, ADGRF3, ATP6V0D1, ATP11A, SKA2, SAMD13, COPG1, CEP170, DRAM1, ST3GAL3, MAPK15, PANK1, GATA4, LPCAT4, PPCDC, ITGB5, CDC42EP2, ETNK1, STAT1, PDCD7,
COPB2, POLI, ZNF471, THAP4, PRPF4, ZNF687, SNRK, SEPTIN10, MBD1, DCUN1D5, DTX3, SMCR8, VAV3, TET2, SRM, RPL37A, OSGEPL1, CCNL2, AP5Z1, ANKRD23, RABEP2, ALX1, ZC3H11D, RPS16, PPP2CA,
KATNIP, NVL, ALOX12, NUTM1, PDE4D, PITX3, ZP3, PKDCC, ANKRD46, AGAP3, ZFP3, B3GALNT2, S100A10, FAM222A, SUSD6, CAD, CRACR2A, ZNF880, MSANTD4, TACC1, SPECC1L, PTK2B, SOS2, PGGT1B, HACL1,
ELL2, SAMD14, SPMIP6, DICER1, PARD6A, UNC5A, SHC4, GOLGA1, SARS1, GFM2, IGF1R, SLC25A35, ENOSF1, TMCC3, TNFSF8, UBAC1, PFDN2, FADD, RBPMS, RHOU, GTF2H3, TMEM132E, DHPS, RXYLT1, ASB13,
BARHL2, COMMD2, IFT70A, SMC4, SMPD1, HIPK2, SLC43A3, HSPB3, WNT10A, RFESD, STX18, TMOD2, TBC1D2B, PPP1R16A, FGF14, GMFG, YTHDF1, FDX2, RIOX2, STK40, HSPG2, GALNT14, MXD1, HMGB3, CD83,
IPO8, GPAA1, ZNF624, TBXT, DNAJB6, RPS4X, CENPS-CORT, CCNG1, DIP2B, TOMM70, RAD50, CHTOP, MMP24OS, YIPF3, ACSS2, CARM1, AMER3, TMEM170B, CPNE3, MCL1, ANXA7, APEH, SLC25A36, ZDHHC5, NUDT11,
BMX, EPHA4, TNN, LYSMD4, MTDH, MRPS7, CEP135, IFT74, UGT2B7, CFAP276, LCE1A, RBBP6, TMEM53, NQO1, HNRNPC, ETNK2, PRELID2, NUP85, PHACTR2, EIF5, TTC9C, RD3, CARD10, CRPPA, ITFG2,
POLK, NETO1, GRSF1, PDZD2, PEBP4, LTC4S, RAB20, SLC36A1, DDOST, CABP7, SYBU, ZFP69B, GPR39, AFMID, DET1, TTC9B, LYZL1, KRIT1, NLE1, GREM1, CCDC124, RAP1A, MTHFS, TAOK1, ELP2,
C17orf67, STEAP1B, SLFN13, PLD6, RCAN1, SNU13, FCRLA, JDP2, GNAT2, CHD4, SURF4, KRT23, CDK7, FOXN2, RARA, P3R3URF, INO80B, DEFB121, PLPPR1, C2orf80, TGFB3, PTCD2, SS18L1, MTBP, MAPK11,
PRSS37, LPCAT1, RIGI, CCDC13, RHPN2, FSD1, ADORA2A, HSPE1-MOB4, LAMTOR2, DERL3, STAT5B, CHD3, TSPAN10, ATF7-NPFF, PDAP1, LMTK3, YKT6, TNFAIP1, RB1CC1, HTATIP2, NBEA, TOMM40L, CFAP126, RNF183, USP47,
RPA1, RRM1, DNM1, ZNRF3, SLC27A1, MAP4K5, DHFR, POLG2, FOXO4, EVA1B, BMERB1, MEI1, MAVS, PDK3, CNGB1, ATP5MC1, ZMYND8, ANKRD13C-DT, HABP2, CCDC92, METTL9, PHF21A, RIC1, BSDC1, SELENOI,
GRINA, TRIM3, BET1L, SPINDOC, HVCN1, SH3GL1, CSRNP3, SMARCA4, KAT2A, TGIF2, XPA, C6orf62, NIBAN2, SSB, METTL23, VAMP7, RPL28, GLYCTK, FYB1, SAYSD1, EPS8L3, ERC1, SLFN12, ZNF813, L3HYPDH,
SH2B3, CDK13, PRLR, UTP4, MTOR, STARD3NL, CDH19, CLNS1A, CDC42SE2, NADSYN1, GATC, NUDT16, GADD45G, MECP2, PSMC2, UBP1, PGP, PCMT1, SPACA6, PRX, HDDC3, PQBP1, MILR1, TPRG1L, ZKSCAN8,
ZNF606, DYNC1I1, CSTPP1, MED12L, ANPEP, FOLR1, GPAM, CPVL, FAM187A, SGSM1, EGR1, LRRIQ1, MED22, MYBPC1, SLC20A2, RPP21, CENPX, NAPB, SRCIN1, RPH3AL, PHOSPHO2, UTP20, SEPSECS, CMKLR2, LOC400499,
C8orf33, CDC5L, ATP5ME, SELENOF, INPP5B, ARL6IP4, LRRN1, MTLN, TUT4, TMEM184C, TRUB2, PHC2, ADAM22, CDIP1, PRAF2, ADGRF2P, ZZEF1, TPGS2, FGD6, ATP5MG, EYS, EIF4A2, NNMT, STAB1, EPM2AIP1,
DHRS4, TP53TG5, CEP70, FZD3, TBC1D10A, SAP30L, MBTPS2, TES, CCDC14, CLDN14, BRIX1, CLEC18B, ABCF2, FBXW2, CASC3, CDH22, EXD3, VDAC1, SERTAD3, CDH24, TMEM65, PAGE4, FOXQ1, UCN, THOC2,
ZNF777, SPATA6L, CRTC3, TULP2, DDX47, B3GALNT1, NRG1, TMEFF2, ZNF154, NDFIP1, INTS1, MEAK7, GRM5, NUP153, CIP2A, YWHAE, SLC27A4, C3orf86P, COQ8A, DNAJC28, ZNF488, SLC11A1, C6, PSME2, DEFB119,
BLTP3A, MEGF6, KXD1, LRP12, ZDHHC4, FAHD1, FAM182B, SPNS3, FAAP20, CNNM4, EEF1AKMT4, OBSCN, ARFRP1, PIP4K2A, NSUN5, DNHD1, PYM1, VPS13D, SLC6A17, KLHL36, ZBED6, LYPLA1, GSN, ANK2, TPRX1,
PRDM6, HTD2, PTEN, TMEM14A, RPS27, NEK2, RASA3, ARHGEF37, PCMTD2, LTB4R, HYCC1, ACTN4, PNMA2, CHAC2, GPR37L1, EGR3, LCN15, GIPR, AGO1, REEP1, RTN3, IFNAR2, KIF2B, TBXAS1, PRSS33,
HOXC10, SPICE1, POP4, SATB2, VAPA, TM2D3, SCN1A, SH3RF2, CPAP, DPH1, SPG11, SLC7A8, ERBB4, RAB29, CLASP2, ZNF808, AMOTL1, ANXA2R, LRRFIP1, ANKS6, CDIN1, DCTN2, ZNF429, NPTXR, ARGLU1,
MSANTD3, CSNK1G2, WDR54, USP34, ZNF233, SASH1, PDE6D, ZFP82, IGKV6D-41, CLTC, AQP11, PPTC7, FAM162A, MYH15, HSDL1, MFAP3L, AKTIP, IDH3G, LIME1, APC2, IRF7, CD79A, MGA, PLD2, HYDIN,
NIPA1, AIFM2, FTSJ3, CYTIP, LMAN1L, PSME4, MARS1, CPOX, HIC1, PCDH18, CFAP65, RTN4, CBX4, VPS54, DGUOK, CHURC1, DUSP8, CCDC86, IFIT3, TUBG2, CTSA, GATA3, IL12B, NR1D2, MTERF1,
IFNA1, FOXL1, ZMPSTE24, CIDEC, SPTY2D1, LHFPL1, SPG21, RFK, UBR7, TTC8, GDI2, PML, TCEAL7, HSPA14, RUSC1, CEACAM5, CTRL, ITGB8, TRIM24, SLC22A24, RGS19, FCGR2A, EOLA1, SLC35C1, PDXP,
PHLPP1, CEACAM4, RAB6B, LOC730098, DPP10, FAM91A1, ZNF574, ZFYVE16, OLFML3, BRK1, SRPK3, TSPO2, BAG3, PTGR2, ALX4, GNB1L, SERPINB5, POC1B, GRM4, AARD, ECSIT, OR1J4, DNPEP, DENND4B, AKIRIN1,
HOXA5, UBN1, ERVFRD-1, PDIA2, BEST1, MS4A15, MAGEA12, EIF4E, GPER1, BRAF, NPHP4, CCDC15, MED6, PARD3B, ZNF335, CEP152, ACAD9, HINT2, LY96, KCNQ2, KCNH1, KCNK7, CDCA4, XPNPEP1, KCNK13,
SLC6A4, ZP1, TENT5C, ATRX, G6PC2, ZHX1-C8orf76, RASGRP2, YPEL2, AMMECR1L, DAB1, RPL32, SAPCD1, REG4, ZNF324B, MYH14, ZC3H4, DLGAP2, KLF1, ZBED11, ECPAS, LYZL2, CUX2, VOPP1, MEX3A, SLC30A5,
WIPF1, ZNF518A, TRAK1, CTNNA1, ETS2, GBA1, LEKR1, ELL3, FSTL3, HS1BP3, ANKRD13A, MAN2B1, SLC6A6, CD300LG, ST8SIA4, MOB1B, BNIP3, SUPT16H, MAP9, PKIA, B3GNT4, ATP5PB, ASIC3, CATSPER4, TACC3,
CTSZ, CHML, PRPF19, AUP1, C6orf136, RYR2, SKI, PGRMC1, AHDC1, DCST2, DENND6A, NCK1, FGD3, MYMX, LDLR, VMA12, HID1, PPP1R2, AQP7, VPS18, GSG1, RPS19BP1, THAP3, CAP2, KHDC1,
HMG20A, SDF2, PLCB4, CSGALNACT2, COX7A2L, MPRIP, BZW2, ACADL, IL10RA, TNFRSF10A, ZNF550, RNF213, FHIP2A, CCBE1, DHX57, EIF3M, PHF12, NSUN2, PI4K2B, DYNLT3, EOMES, TP53RK, COPS3, UNC13B, BAALC,
KANK1, PRPF18, HACE1, SRGAP3, RRP1, BTG3, IL20RB, CEBPA, MRAS, KCNS2, TARDBP, SGIP1, LSM6, SORCS1, DNAJA1, SEC24D, PODN, BTC, GLT8D2, PCNX4, MIR9-1HG, DCP1A, BTK, SYDE1, S100A11,
EBF4, WHAMM, RHBDL3, APOC3, SSRP1, SYNGR1, IZUMO4, FYN, PPL, LRRC27, TMEM51, HAAO, CAMK1D, PSPC1, MAK16, ILF3, FUT4, TLE4, CFAP97D1, MAP3K1, PLP2, ZNF521, DYDC2, RGL4, PABPC4,
EPHA7, ZNF26, ERN2, COL5A1, IL24, POP5, BMPR2, SLC35B3, BORCS6, MEPE, OAS1, SLC14A1, THY1, ZNF561, JAML, ZDHHC18, URI1, MED21, ALKBH4, NCKAP1, TTC9, SYNJ1, HSPB7, LAMA4, MPL,
NHERF1, FERMT1, NNT, COX8A, CXCL16, NUDT19, ITPKC, ANO9, THBS4, TNXB, PPP4R4, OLFM4, ARPC3, MICU2, STK35, TMEM59, PPP6R3, TMEM256, TDP1, ELOC, EFNB2, PTBP2, H2BC18, SNAP91, RFX4,
ATAD5, PKMYT1, STK10, CROT, SUPT4H1, KDR, ZNF423, PRPSAP1, CDIPT, SEC23IP, C11orf40, RUNX2, TBX4, TMEM107, OR6T1, KCNJ2, SOCS1, CD274, SLC68A1, TIRAP, NHS, NCAPH2, HTT, ADAM10, VIPAS39,
PAGE5, DMAC2L, RPL38, C19orf12, FBXO44, C8orf48, WHRN, FBXO32, OSCP1, ARHGAP21, ALG3, GPR161, HSD17B11, SLC25A12, TMC1, ANK1, LRRC39, HTR3D, FBXO43, PSMB5, EPS8L1, FKBP9, BCAP29, TCP11, ADHFE1,
TRIM71, STRBP, FTCD, MAP3K2, ARL6IP5, ACSM1, TFF3, RAPH1, CLUL1, ZNF512, ASCL1, EVA1A, ZNF146, SIRPA, TSNAXIP1, PAX8, SCAMP3, AK2, FCHSD2, MAP3K20, CA14, SRBD1, COL1A2, GSDME, CTNNAL1,
SMC1B, SIAH2, ENAH, ZNF609, IGLV2-18, PROSER2, FAM13B, ING4, ZNF737, ALKBH5, RAB40C, PHF1, TNFRSF14, ZNF431, ZNF460, FIGN, SPAG9, GML, TRIM43, MKNK1, CMC1, PLEKHG5, B3GNT2, TMEM234, ANAPC10,
GAS2, ERMARD, TBX19, HAO2, CHN2, GPR37, ADGRE3, LENG8, HEATR5B, RAVER2, VDAC2, TOPORS, PYURF, ATP5F1E, PDHA2, TTI2, CLCN2, CYB5B, DUSP9, SLC7A4, PPP1R37, CANX, LRRC43, CSNK1G3, UBXN2B,
ALG1, THEM5, LPAR3, MEGF8, SMG1, OSGEP, LDHD, MT3, YME1L1, BCAS3, SMAD4, NDNF, IPO13, ASB2, CCDC85C, PRXL2A, ZNF623, POLR1B, EEF1AKMT4-ECE2, LANCL2, CDC14A, SCTR, NLRP10, PHF20L1, CGB2,
C9orf43, CPEB4, ASPA, KANSL2, PIWIL3, ARMH3, HLA-G, GRAP2, DMGDH, RPL17-C18orf32, OVOL1, SPMIP1, TINCR, RADIL, SIRAL1, MTCL2, NELFE, SH3BP5, ATXN7L2, BAP18, RELB, NBEAL2, KRTAP2-3, PDE11A, BIRC7,
PODXL2, MARS2, TLN1, RSL24D1, STX3, XXYLT1, TMEM168, IFITM10, TACR1, TVP23A, SAP25, BARD1, SPEG, PTPN23, DOCK1, HSD3B2, INPP5J, FSCB, CNDP1, NUBP2, CYP26B1, SYNJ2BP, IL22RA2, RAB43, SLC35E4,
CHD2, ZC3H7A, MEIOC, CIRSR, PIAS3, CFAP300, CTSB, HERC3, GSKIP, OCEL1, PERM1, TRBV20OR9-2, OR51E1, TRANK1, MAL2, CMPK1, CDC6, NYX, NET1, ATG16L2, MFSD11, RNF103, KDM1A, RGCC, DNAH8,
SLC37A3, EAPP, LRCH1, TRAIP, VWA3B, RAB6A, BTN2A2, RPS23, PARP16, RNASEH1, PIGO, GMIP, TOX, PVRIG, ZNF644, ATG101, AKNAD1, P3H3, EFCAB13, HSPA1L, JOSD2, PSMA6, ALLC, HMBS, SPATA46,
DNAH11, PIGB, S100P, DYNC1H1, SLF1, COPS5, DBI, TMSB10, TNS3, SLAMF8, LYRM2, ADAMTS3, DEXI, MS4A7, SMCHD1, DENND4C, ITGB3, ITFG1, SRL, NR2F6, FASTKD5, PLCG1, RUVBL1, LRP5L, ZFPL1,
SLC37A2, BCO1, TSEN15, BLTP3B, ACP4, MSANTD2, RPS6KA4, CYP2W1, RFPL2, EYA2, PHETA2, ZNF559, C2CD4D, PRMT8, WARS1, HELB, NRBF2, MAP3K15, CCDC107, STRADA, LRRC20, MBNL2, HSPE1, ACTR2, SCNN1A,
LRIG3, NRXN1, CHST10, HUS1B, CCDC28A-AS1, CBX8, ZNF496, PLD3, SEMA4G, URB2, YIPF1, TPMT, LIN54, MT-ND4, DVL1, SLC48A1, MPG, SPMIP5, HDAC6, HKDC1, ERO1B, EDNRB, DSCR8, KMT2D, NDUFS2,
ID3, MTRES1, DVL3, LDLRAD2, TPR, ABCD4, CNOT4, GCK, SSU72, TTYH3, XIAP, KCTD15, FAM131B, ECHS1, MYO1D, SHROOM1, C4orf54, DOK7, MTUS1, PDP1, CIBAR2, HYAL4, HMGCL, C4orf51, ULK3,
SERHL2, ATP12A, KMT2E, MCM9, KLC4, MFF, KIF18A, NDOR1, GPATCH8, PCYOX1L, TRPV3, ZNF79, TET1, SLC71A2, COXFA4L3, C12orf71, KCNMA1, DEPDC4, PSTK, ARMC8, PEG10, C10orf90, PLA2G15, H2AC25, SPINK5,
KLRG2, CYB561A3, SLITRK5, PSMG4, RTN4R, CAPN14, SLC66A3, ZNF436, SLC16A5, DOP1A, KCNJ16, PWWP2B, ADAM15, MTHFSD, UQCC1, SIGIRR, DIO1, CEP57, ATP2A1, KCNH2, RAB32, CLSPN, CNGA4, DMAC1, GCLC,
DSG3, SFXN1, SLC35G4, SULT2B1, HSD17B13, TXNDC5, SUGP2, DMKN, CNTLN, KLHL6, COL23A1, INTS11, ART3, C2CD4C, SMIM10L2B, KCNJ8, RPS10-NUDT3, SH3YL1, MYC, ZNRF2, MYCN, USHBP1, ATPSCKMT, REPS2, PDLIM7,
PTGES3, ELOVL5, C9orf50, PLAUR, ERAL1, NUDT2, DRC10, PNP, RBFA, ITSN2, PRKCE, TTL, SFXN2, BLOC1S4, RRAGB, CHMP1B, C1QL1, RTL8A, PIMREG, GRAMD2B, COA3, ANXA9, CILK1, ARHGAP32, POM121,
MPV17L, PEX11G, DLGAP1, CRYGN, BECN1, CD19, YWHAB, BSN, GPBP1, CEACAM6, CHMP4B, TMCC2, ZSCAN20, ANKRD45, CFAP210, CAPZB, BRCC3, ADAMTS4, PDCL, SLC20A1, RWDD1, VRTN, CKLF-CMTM1, C6orf89, UROC1,
PLCH1, CNPY1, PLBD2, L2HGDH, JAK1, ARL14EP, MT1E, TFAP2A, GOLGA8J, SERPINF1, IGSF5, RLBP1, HELLS, SCGB1D2, PHKA1, DHRS12, MMAB, ZNF621, CBFA2T3, UCN2, FAM209A, NIPSNAP2, TOB1, GDE1, TP53BP1,
IFFO1, LAMC1, SERPINE3, ANKS1B, SLC9A8, CLCN5, LYG2, AKR1C3, UTY, TIMM10B, LRATD2, CLTA, CENPH, TREX1, GON7, TOR1A, CPPED1, TRIL, GDI1, HRH4, POLR2I, STUB1, MVK, GABRR2, GET3,
GSTA4, MESP1, ZNF740, VSX1, IGF2R, OTUD4, ALOXE3, TIGD4, MTMR10, LIX1, WWC2, ADGRL3, CTXN3, ABHD4, PLXND1, RBM42, LMAN2L, C4orf33, PSMA1, TIPARP, CALR, TAF15, CLIP2, CSF3R, TUFM,
RBM3, ASAH2B, RALA, STMN2, CMYA5, HAS2, ATF2, PPARD, LDAF1, RBM19, SACK1F, CP, CELSR2, DNAJC6, SRF, TMEM131, TEX264, SLC9A3, GUCA1A, TSLIG2, RBBP8NL, COG2, SSR4, RPE65, C2orf68
